Organism: Caenorhabditis elegans
Source: WormEnrichr library Phenotypes WormBase 2018
Set type: genes associated with a phenotype

Genes (18):
lin-12, nath-10, lin-17, cye-1, apr-1, lin-1, lin-31, T23G7.2, ark-1, lin-15B, lin-15A, let-23, cam-1, dpl-1, sur-2, let-60, kin-19, pry-1

Gene list: vulval cell induction increased WBPhenotype:0000218
